# urinary bladder development

Organism: Rattus norvegicus
Source: Gene Ontology annotations
Aspect: biological process
Evidence codes: ISO sequence orthology

The process whose specific outcome is the progression of the urinary bladder over time, from its formation to the mature structure. The urinary bladder is an elastic, muscular sac situated in the anterior part of the pelvic cavity in which urine collects before excretion.

Genes annotated directly (4):
- Upk3a (uroplakin 3A): acts upstream of or within, ISO
- Myocd (myocardin): acts upstream of or within, ISO | involved in, ISO
- Wnt5a (Wnt family member 5A): acts upstream of or within, ISO
- Rbp4 (retinol binding protein 4): involved in, ISO

Identifier: GO:0060157
Parent terms: is a animal organ development; part of renal system development
